GO term: virus-like capsid
Species: Gallus gallus
Database: Gene Ontology annotations
Description: A protein coat that surrounds nucleic acid to form a structure similar to a virus capsid. Virus-like capsids are non-infectious and are encoded by endogenous (non-viral) genes. Fly and tetrapod Arc (ancestrally-related to retrotransposon Gag) are examples of proteins that can self-assemble into capsid-like structures which encapsulate Arc mRNA and mediate the intercellular transmission of RNA.
Identifier: GO:0170047
Parent terms: is a cellular anatomical structure
Aspect: cellular component
Evidence codes: IBA biological aspect of ancestor; IEA electronic annotation

Genes annotated directly (1):
- ARC (activity regulated cytoskeleton associated protein): is active in, IBA; IEA
